Factor: ERCC2 (ERCC excision repair 2, TFIIH core complex helicase subunit)
Species: Homo sapiens
Database: ChIP-Atlas target genes
Method: ChIP-seq peaks within 1 kb of the transcription start site, averaged over public experiments; at most 1,000 genes are listed

Genes ranked by mean peak score (1000):
SIRT4 POLDIP3 SAV1 WDR74 PARP2 TTI2 HERPUD1 EIF4A2 EEF1A1 BTG1 H4C15 H4C14 DHRS2 SLFN5 C12orf57 ZBTB20 H4C3 H1-4 RPL22L1 HSPA5 ZNFX1 H2AX RPLP1 H1-2 H2AC19
H2AC18 CSKMT C11orf98 MCL1 RPS3A FTL ZFP36L1 IER3 IER5 AMD1 TUBA1C HNRNPA1 CBX5 SOD1 H4C2 RCC1 CCN1 ZBTB37 PHLDA1 RPS24 GDF15 RPS12 TUFT1 RPS6 H2BC26
H2AC25 MAT2A ANKRD1 GTF3C3 PRDX1 NFKBIZ RPL41 RPL37A THBS1 NPM1 RHOB AMPD3 ZWILCH SRSF2 RPL4 MFSD11 GADD45B SKP1 JUN CCN2 TSEN15 RPL3 RPS27 R3HDM4 CITED2
MRPL3 RND3 H3C15 H3C14 H3C3 RNF227 RPL24 MRPS18B POLR3D H2BC11 H2AC11 RPS13 CSNK1G3 FOS UBE2S RPL27A TM4SF1 SRSF6 PBLD HNRNPH3 RPL7 RDH10 B2M STARD13 SGK1
SELENOT MTHFD2 RPL21 SLC38A2 RPS3 VPS52 RPS18 H2BC12 H2AC12 TUBB4B TAF1D RPL5 RPL32 H3C2 BKGD PABPC1 RPL36 RPL10A TSC22D1 TAF9 RPL15 RAD17 NKIRAS1 AK6 MRPL1
KLF6 WDR36 SERPINE1 PLK2 KIF27 NABP1 CCDC80 COMMD2 H2BC21 H2AC20 SFPQ IER5L ATF4 UBC MT1X RPL31 RPLP0 PTX3 CALD1 MORC3 PNP ZNF770 MNAT1 GARS1 TRA2B
NMD3 MTRFR RPL17-C18orf32 RPL17 H4C8 H4C5 RPL23A CDK13 CCNL1 RPL18A INTS12 H4C11 H2BC13 H2AC13 GSTCD RPL6 AFF1 SRPRB RPL13 RABGGTB ZNF830 CCT6B SRSF3 RPL10 JUNB
RPL23 NUP133 MTF2 GLIPR1 USP17L18 USP17L11 EIF3E RPS7 H3C1 H3-3B EIF4A1 TPI1 SSR3 MRPL44 MITD1 ERRFI1 ARHGAP4 AP3S1 TRIM16 H1-10 ZBED11 DCUN1D5 ZBTB4 SSBP1 SRSF7
POLR2A EIF4G2 RPL26 RPS27A CLHC1 KRR1 IARS1 ATF6 H2AC4 DNTTIP2 RPS29 RPL37 HSP90AB1 RPL28 NUP54 SQSTM1 ZMAT3 TRAF7 RPL39 TMEM242 SLC44A1 ICE2 ETS1 DDX39B ARRDC3
SERP1 PRPF38B NDUFS2 GAPDH EIF2A USP40 BRD2 ZC3H6 H2AC21 AP3S2 RACK1 NOTCH2NLC GFM1 CETN3 CALM1 BTF3 RPS8 PPIA EFHC1 DCP1A MBNL1 ZBTB38 SF3B5 BCLAF1 SEC61G
MATR3 DDIT4 ZNF484 VPS25 PMAIP1 PSPC1 TRIB1 NACA RUNX1 POLR3B NOTCH2NLA ING1 ALG10 RPL9 LIAS ZNF574 NCSTN HNRNPH1 COPA RPL12 LRSAM1 RPS10-NUDT3 RPS10 RNF6 RFX3
RBM7 EIF3M C11orf71 RNF19B TXNRD1 TMED10 INTS6 SUGT1 SLC20A1 MRPL21 IGHMBP2 ARF4 SRP19 ITGB2 EIF3H COA1 RPL19 PEX3 CDC37L1 ADAT2 RPSA FRA10AC1 ELP3 CHEK1 ZNF343
ZC3H15 RPL30 MTHFD2L FOXP1 RPS15A RNF13 NEDD4L IMPA1 CHD2 PPP1R15A TUBGCP3 TEFM NDUFC2-KCTD14 NDUFC2 MT2A H2BC4 H2AC6 ANP32E TXNDC15 STC1 RCAN1 MRPS35 FAM43A COX18 ASH1L
TTC23 RBM34 PPP1R8 NUFIP2 NAMPT MFSD1 LRRC28 TMA16 RPL27 POC5 GART DPH5 WDR75 TGDS SPATA4 NOL7 NECAP1 NDUFS1 ITGB3BP EFCAB7 EEF1B2 ZKSCAN3 PURB ASPH ACYP2
TIGD4 MYL12A BMS1 ARFIP1 ZSCAN9 WWTR1 PGBD3 GTF3C6 UQCRB PHIP OXA1L OPA1 H3C10 DDX5 CRB1 CPSF1 ASAH2B ARL6IP1 XRN2 THAP6 TES STK40 PIGK NSRP1 MIA3
MAST4 DDX6 CTNNB1 ZCWPW1 TMED7-TICAM2 TMED7 RSL24D1 NEK9 MEPCE LRP6 INTS5 HPS5 GTF2H1 CD274 STK11IP RAB7A KANSL2 CEP120 H4C16 DUSP5 RSRP1 RPL35A PLCB4 PIGBOS1 PIGB
DRC9 HSPA8 CALM2 TRIM16L RPF1 MED23 KNTC1 GTF2B DNAJB1 KDM2A MAK16 EMSY EIF3A EEF1AKMT4-ECE2 EEF1AKMT4 ALG3 SEC62 RRP15 RPL7A MED22 TANK SPG11 SECISBP2 RPL36A-HNRNPH2 RPL36A
RPL29 POMP NDUFAF4 LSG1 KLHL32 COX16 BTK TOB2 PHLDB2 NCEH1 ZNF595 ZBTB45 UGGT1 TIMMDC1 PAXBP1 MRPS33 FOXJ3 FAM53C CDC25C BNIP1 ATRN UBA5 NR1H3 MED18 EXOSC3
DNAJA1 DDX18 APTX ACP2 ACBD5 ACAD9 ACAD11 WDR5B RPRD2 PYROXD1 TSLIG3B VAMP1 SDCCAG8 PIP5K1A MTLN MT1E FUS FBXO38 CEP170 ATP2C1 TATDN1 SRSF11 PNRC2 NDUFB9 METTL3
MED1 LRRC40 ATP5PO USP47 SRA1 RPL34 CCDC90B CAP1 ALDH16A1 ZBTB6 UBL7 TMEM259 SUGCT SRBD1 PLEKHG5 MPLKIP ITGAV GPATCH4 CHAC1 ZNG1F ZNG1E ZNG1C DYNLT2 PLEKHM3 OARD1
NFYA NDUFAF5 ESF1 ERMARD DNAJC19 YWHAE SERBP1 PNPLA8 DDX47 C5orf34 ATP10D ZC3H13 UTP25 TIMM23 PPIL1 NUF2 MYNN MMADHC MBTPS2 GUF1 DYNLRB2 ATP5MC2 ZSCAN26 TRAPPC6B SF3B4
RRAS PPIP5K2 GIN1 DNAJC3 CPPED1 ANAPC5 STAMBPL1 RBM26 NGRN MKRN3 H2BC5 GPRC5A FER DPY30 CSNK1A1 CLNS1A TRIP11 TOPORS TATDN3 TZMP1 SLC25A46 PMPCB NSL1 SPATA17 SPARC
RPL36AL PEX12 NUDT4 MTMR2 MGAT2 ID2 GPATCH2 TRMO TMEM101 SNX5 MGME1 GPHRA FAM162A MIX23 AMOTL2 TBP PYURF PTMA PSMB1 PIGY MRPS16 HNRNPA1L2 HM13 HERC3 WASHC4
SUPT7L SLC4A1AP SCAND1 PPIL3 PDCD6IP NIF3L1 GOLIM4 FAF1 ZSCAN23 USO1 UMPS UCHL5 TMEM17 STX18 RPS11 RO60 RBM12 PARK7 PAFAH2 NSA2 MRPS15 MRPL16 HMGA1 GFM2 CPNE1
AKR1A1 ZNF286A TNFRSF10B THADA SMC4 SENP7 RPS5 MFF IFT80 HNRNPA3 ERAP1 ACBD6 YKT6 YIPF6 XRN1 VAMP4 USPL1 TNPO1 RECQL PSMD14 POGLUT3 NAF1 HMGB1 GOLT1B GATB
GADD45A STC2 SH3BP2 HNRNPC FBXO22 ERCC1 CKS2 CCNC ATAD1 AQR SF3B6 PANK3 MFAP3 KLHDC10 FAM228B FAM114A2 EID1 ATP8A1 TMEM126A FASTKD4 PHKG2 GABPB2 BIRC2 ATR ATP5F1B
ZNF460 U2SURP TOMM7 SRP72 SDHAF3 HINT1 RIGI BBS10 APMAP ANKRD40 ZNHIT6 ZFC3H1 THAP2 STARD6 SLC25A21 RB1 PARG OSTC MRPS22 MRPL39 KMT5B IREB2 C18orf54 TRMT10C RIOK1
PCNX4 NEK11 CAGE1 ASTE1 XPO5 RBM25 POLH PAFAH1B2 CNBP CHD1L CEBPZ TMEM267 TM2D3 RPS16 HNRNPA0 BRF2 YIPF3 TOMM20 POLR1C NFXL1 GTF2H2C_2 GTF2H2 ZNF112 UBLCP1 UBE2M
THOC1 TBC1D19 SMG5 RPS23 RPS20 REV3L QSOX1 PPWD1 OGT NDUFA9 LYPLAL1 HMGB2 CENPK CCT5 ATPSCKMT ATP6AP1L ARMC8 ARL14EP AKAP3 OSBPL8 ORC5 NUDT9 HSP90B1 ZFAND5 REXO5
INO80C FAM149B1 ERI2 ECD DDX50 UTP23 USP24 RPS4X RMI1 NR2F2 MSL2 HNRNPK DIAPH3 COX7C CAPRIN2 TRDMT1 SLC24A1 MRPS18C INTS14 HELQ EXT1 COX7A2 ZNF518A XRCC4 TMEM209
TMEM167A SREK1 RWDD2B UTP3 TOMM22 PLOD2 PIGL NSMCE1 NIBAN2 GSTO1 ERCC6L2 EED DPY19L4 BRIX1 SDHD RPS27L RPS2 PNPT1 PLCXD2 NDUFB5 MRPL47 GTF2H2C CXCL3 C3orf52 UCHL3
FYRD1 PTGER4 OSGEPL1 EIF3F DZIP3 COMMD6 CIP2A ZNF780B YIPF5 TMEM41A SPAG9 SLC3A2 RAD51AP1 PTPRK NOTCH2 NDUFA12 LUC7L3 KCTD16 GSTA4 FAM227B DTWD1 DMAC2 CREBZF CLK1 CD44
FERRY3 BET1 THAP5 RFX8 PSMA2 MRPL32 MMAA HRH1 ETF1 DNAJB9 DDX1 CCDC174 CARD8 ARLN ZNF207 TMEM184C SAAL1 PPIH NAP1L1 MYC MED28 DNAJC25-GNG10 DNAJC25 CTH TENM2
PCBP1 NUTM1 NOP10 IQCB1 G3BP1 EAF2 ANK2 TSG101 TOMM6 SASS6 HEMK2 MRPL33 C15orf40 TRMT44 TRMT10A THAP1 PRMT9 NME1-NME2 NME1 MTTP ADPRHL1 ACOX3 UBE2D3 SNRPD1 RPL14
NFX1 CSDE1 CISD2 TAF12 SLC30A9 PMS1 PHB2 ORMDL1 MEF2A ITGB1 IPO7 FNBP4 DCAF10 DBT CCDC15 CBR4 ZC3HC1 TIPARP SLC7A11 SIKE1 RRAGC NDUFAF3 DALRD3 CCDC7 ACTR3
UFL1 THUMPD3 SECISBP2L RPP30 PTCD2 NIP7 MRPS27 HNRNPA2B1 GOLGA4 COG8 CBX3 BORCS7 ARL1 ZNF562 RANBP2 EIF3G BEST3 ARID5B TSC22D2 TACO1 RFT1 KATNBL1 HINT3 ATP6V1G1 XPC
SEC24C SEC14L1 PLGRKT NAT10 LSM3 HARS2 HARS1 CCNI SFT2D3 SEC22B NDUFS3 MIB1 MANBAL KBTBD4 EIF2D APOLD1 ANAPC10 ABCE1 YAE1 USP3 TEX10 PSMB4 PRKCSH NR3C1 MPHOSPH10
MCEE LYSMD3 COX10 ODAD3 TAF13 AFG2B MRPL58 GATM AASDH TBC1D23 RUVBL1 NUDCD1 VPS35L TMCO1 SPTLC1 ECHDC1 CLTC CFAP418 WDR11 MRPS14 LLPH LDHB GNPAT FSAF1 BTBD10
ZNF391 ZBED5 TRMT5 TRAPPC4 TMEM161B SLC38A6 RWDD1 RPS25 PPM1A MTRR GPAT3 GATAD1 FASTKD3 DMTF1 ANKRD36C HECTD2 DUT ATE1 TBC1D15 WARS2 THOC5 NDUFA5 IPO4 SPICE1 RPS14
PCYT1A HBS1L EYA3 EIF2S2 CCDC59 ZNF121 ROBO1 NDUFB6 ETNK1 SUCO SLC35G2 COPG1 SKIC8 RARS1 OS9 NECTIN3 NDUFA10 MAD2L1 KPNA4 KCTD5 SHPRH RMDN2 PHF14 MALSU1 HDDC2
